Organism: Pseudomonas aeruginosa PAO1
Source: Gene Ontology annotations
Aspect: molecular function
Evidence codes: IBA biological aspect of ancestor; IEA electronic annotation

Genes annotated directly (1):
- galU: enables, IEA; IBA

GO term: UTP:glucose-1-phosphate uridylyltransferase activity
Catalysis of the reaction: alpha-D-glucose 1-phosphate + UTP = diphosphate + UDP-D-glucose.
Identifier: GO:0003983
Parent terms: is a UTP-monosaccharide-1-phosphate uridylyltransferase activity
